# Glypican 2 network

Organism: Mus musculus
Source: NCI-Nature Pathway Interaction Database, Enrichment Map gene sets
Note: members projected from human orthologs

Genes (2):
Mdk, Gpc2
